Organism: Rattus norvegicus
Source: Gene Ontology annotations
Aspect: biological process
Evidence codes: ISO sequence orthology

Genes annotated directly (2):
- Gli1 (GLI family zinc finger 1): acts upstream of or within, ISO
- Gli2 (GLI family zinc finger 2): acts upstream of or within, ISO

Further genes annotated to more specific terms (3):
Cdk20, Ift38, Smo

GO term: ventral midline development
The process whose specific outcome is the progression of the ventral midline over time, from its formation to the mature structure. In protostomes (such as insects, snails and worms) as well as deuterostomes (vertebrates), the midline is an embryonic region that functions in patterning of the adjacent nervous tissue. The ventral midline in insects is a cell population extending along the ventral surface of the embryo and is the region from which cells detach to form the ventrally located nerve cords. In vertebrates, the midline is originally located dorsally. During development, it folds inwards and becomes the ventral part of the dorsally located neural tube and is then called the ventral midline, or floor plate.
Identifier: GO:0007418
Parent terms: is a animal gross anatomical part developmental process; part of central nervous system development
Child terms with annotated genes: ventral midline determination (1); floor plate formation (3)
